Gene list: LINC02599
Species: Homo sapiens
Database: Enrichr library lncHUB lncRNA Co-Expression
Set type: genes whose expression correlates most with the named gene across public RNA-seq samples
Resource: https://amp.pharm.mssm.edu/lnchub/

Genes (100):
- ADAMTS2 (ADAM metallopeptidase with thrombospondin type 1 motif 2)
- ADAMTS7 (ADAM metallopeptidase with thrombospondin type 1 motif 7)
- ADGRA2 (adhesion G protein-coupled receptor A2)
- ANGPTL2 (angiopoietin like 2)
- ARHGAP28 (Rho GTPase activating protein 28)
- BARHL2 (BarH like homeobox 2)
- BMP1 (bone morphogenetic protein 1)
- BRF2 (BRF2 general transcription factor IIIB subunit)
- C1QTNF2 (C1q and TNF related 2)
- CACNA1G (calcium voltage-gated channel subunit alpha1 G)
- CALHM2 (calcium homeostasis modulator family member 2)
- CALHM5 (calcium homeostasis modulator family member 5)
- CCIN (calicin)
- CCN4 (cellular communication network factor 4)
- CD248 (CD248 molecule)
- CMTM3 (CKLF like MARVEL transmembrane domain containing 3)
- COL13A1 (collagen type XIII alpha 1 chain)
- COL16A1 (collagen type XVI alpha 1 chain)
- COL1A2 (collagen type I alpha 2 chain)
- COL3A1 (collagen type III alpha 1 chain)
- COL5A1 (collagen type V alpha 1 chain)
- COL6A1 (collagen type VI alpha 1 chain)
- COL6A2 (collagen type VI alpha 2 chain)
- COL6A3 (collagen type VI alpha 3 chain)
- COPZ2 (coat protein complex I subunit zeta 2)
- CPXM1 (carboxypeptidase X, M14 family member 1)
- DCHS1 (dachsous cadherin-related 1)
- DCN (decorin)
- DPT (dermatopontin)
- EBF1 (EBF transcription factor 1)
- EBF2 (EBF transcription factor 2)
- EMILIN1 (elastin microfibril interfacer 1)
- EPYC (epiphycan)
- EVC2 (EvC ciliary complex subunit 2)
- FAM43B (family with sequence similarity 43 member B)
- FBXO24 (F-box protein 24)
- FGF23 (fibroblast growth factor 23)
- FKBP14 (FKBP prolyl isomerase 14)
- FKBP7 (FKBP prolyl isomerase 7)
- FLRT2 (fibronectin leucine rich transmembrane protein 2)
- FOLR2 (folate receptor beta)
- FSTL1 (follistatin like 1)
- GLT8D2 (glycosyltransferase 8 domain containing 2)
- GOLGA8F (golgin A8 family member F)
- GOLGA8G (golgin A8 family member G)
- GPX7 (glutathione peroxidase 7)
- GPX8 (glutathione peroxidase 8 (putative))
- HIC1 (HIC ZBTB transcriptional repressor 1)
- HLX (H2.0 like homeobox)
- HSPA12B (heat shock protein family A (Hsp70) member 12B)
- ISLR (immunoglobulin superfamily containing leucine rich repeat)
- LAMA2 (laminin subunit alpha 2)
- LGALS1 (galectin 1)
- LIX1L (limb and CNS expressed 1 like)
- LOXL1 (lysyl oxidase like 1)
- LOXL2 (lysyl oxidase like 2)
- LPAR1 (lysophosphatidic acid receptor 1)
- LRRC17 (leucine rich repeat containing 17)
- MAPK7 (mitogen-activated protein kinase 7)
- MEOX2 (mesenchyme homeobox 2)
- MFAP2 (microfibril associated protein 2)
- MFAP4 (microfibril associated protein 4)
- MMP14 (matrix metallopeptidase 14)
- MMP2 (matrix metallopeptidase 2)
- MRC2 (mannose receptor C-type 2)
- MXRA8 (matrix remodeling associated 8)
- NINJ2 (ninjurin 2)
- ODAD2 (outer dynein arm docking complex subunit 2)
- OLFML2B (olfactomedin like 2B)
- OLFML3 (olfactomedin like 3)
- OR5M1 (olfactory receptor family 5 subfamily M member 1)
- P3H1 (prolyl 3-hydroxylase 1)
- P3H3 (prolyl 3-hydroxylase 3)
- PCDH18 (protocadherin 18)
- PCOLCE (procollagen C-endopeptidase enhancer)
- PDE7B (phosphodiesterase 7B)
- PDGFRB (platelet derived growth factor receptor beta)
- PLAC9 (placenta associated 9)
- PLEKHO1 (pleckstrin homology domain containing O1)
- PLXDC1 (plexin domain containing 1)
- PPEF1 (protein phosphatase with EF-hand domain 1)
- PRRX1 (paired related homeobox 1)
- PRRX2 (paired related homeobox 2)
- PRSS35 (serine protease 35)
- RAB3IL1 (RAB3A interacting protein like 1)
- RBFOX2 (RNA binding fox-1 homolog 2)
- RCN3 (reticulocalbin 3)
- S1PR2 (sphingosine-1-phosphate receptor 2)
- SCARF2 (scavenger receptor class F member 2)
- SCX (scleraxis bHLH transcription factor)
- SERPINH1 (serpin family H member 1)
- SNAI2 (snail family transcriptional repressor 2)
- SYDE1 (synapse defective Rho GTPase activating protein 1)
- THBS4 (thrombospondin 4)
- TNMD (tenomodulin)
- TRIL (TLR4 interactor with leucine rich repeats)
- TWIST1 (twist family bHLH transcription factor 1)
- TWIST2 (twist family bHLH transcription factor 2)
- UBTD2 (ubiquitin domain containing 2)
- VIT (vitrin)
